Organism: Rattus norvegicus
Source: Reactome, Enrichment Map gene sets
Note: members projected from human orthologs

Genes (5):
- Cd320 (CD320 molecule)
- Tcn2 (transcobalamin 2)
- Ldlrap1 (low density lipoprotein receptor adaptor protein 1)
- Abcc1 (ATP binding cassette subfamily C member 1)
- Lrp2 (LDL receptor related protein 2)

Pathway: Transport of RCbl within the body
Identifier: R-RNO-9758890.1
